Relations of Homo sapiens SS18 in MSigDB transcription factor motif sets, through Pathway Commons

SS18 has its expression controlled by CEBPA; ETS2; HNF4A; LEF1; MEIS1; NR2F2; PITX2; PPARA.